Organism: Mus musculus
Source: miEAA, GO Annotations indirect mature

microRNAs (8):
- mmu-miR-132-3p
- mmu-miR-144-3p
- mmu-miR-15a-5p
- mmu-miR-219a-5p
- mmu-miR-32-5p
- mmu-miR-335-3p
- mmu-miR-34b-5p
- mmu-miR-9-5p

microRNA set: choline metabolic process (GO:0019695)
